Organism: Mus musculus
Source: miEAA, GO Annotations indirect mature

microRNAs (14):
mmu-miR-206-3p, mmu-miR-1933-3p, mmu-miR-3066-5p, mmu-miR-324-3p, mmu-miR-1264-3p, mmu-miR-181b-5p, mmu-miR-434-3p, mmu-miR-15a-5p, mmu-miR-190a-5p, mmu-miR-223-3p, mmu-miR-30e-5p, mmu-miR-9-5p, mmu-miR-453, mmu-miR-340-5p

microRNA set: contractile ring (GO:0070938)
